Compounds and their targets, Probes & Drugs
Organism: Homo sapiens
Each line gives the genes, then the name.

TDO2 (cellular pActivity 6.3) -> Thieno[2,3-c]pyridine derivative 1
TDO2 (cellular pActivity 6.6); IDO1 (biochemical pActivity 7.68; cellular pActivity 6.89) -> PD132380
TDO2 (inhibitor; biochemical pActivity 5.25; cellular pActivity 6.04) -> LM10
TDP1 (biochemical pActivity 4.0) -> PD231033
TDP1 (biochemical pActivity 4.0); USP2 (biochemical pActivity 5.4) -> WAY-321418
TDP1 (biochemical pActivity 4.05) -> Balsalazide
TDP1 (biochemical pActivity 4.05) -> WAY-327376
TDP1 (biochemical pActivity 4.05) -> PD221965
TDP1 (biochemical pActivity 4.05); GAA (biochemical pActivity 4.7) -> CFTR corrector 11
TDP1 (biochemical pActivity 4.05); HRH3 (biochemical pActivity 6.5; cellular pActivity 6.46) -> PD181599
TDP1 (biochemical pActivity 4.05); L3MBTL1 (biochemical pActivity 6.2) -> PD232703
TDP1 (biochemical pActivity 4.15); POLB (biochemical pActivity 4.9) -> PD233037
TDP1 (biochemical pActivity 4.2) -> ¦Á-Hexylcinnamaldehyde
TDP1 (biochemical pActivity 4.2); L3MBTL1 (biochemical pActivity 4.6) -> WAY-616373
TDP1 (biochemical pActivity 4.25) -> PD229483
TDP1 (biochemical pActivity 4.3) -> PD120797
TDP1 (biochemical pActivity 4.3) -> BENZYL SALICYLATE
TDP1 (biochemical pActivity 4.3) -> PD206970
TDP1 (biochemical pActivity 4.35); ALDH1A1 (biochemical pActivity 4.4); FBA (biochemical pActivity 4.8) -> CL-28786
TDP1 (biochemical pActivity 4.35); FFP (biochemical pActivity 4.25) -> iophenoic acid
TDP1 (biochemical pActivity 4.35); MAPT (biochemical pActivity 6.25) -> PD002500
TDP1 (biochemical pActivity 4.4) -> WAY-604663
TDP1 (biochemical pActivity 4.45) -> ETHIAZIDE
TDP1 (biochemical pActivity 4.45); FFP (biochemical pActivity 4.05) -> Cefaloram
TDP1 (biochemical pActivity 4.45); MAPK1 (biochemical pActivity 4.6) -> PD233465
TDP1 (biochemical pActivity 4.5) -> HESPERIDIN
TDP1 (biochemical pActivity 4.5) -> PD233518
TDP1 (biochemical pActivity 4.55); ATM (biochemical pActivity 4.5) -> WL-342371
TDP1 (biochemical pActivity 4.55); POLB (biochemical pActivity 4.7) -> PD227594
TDP1 (biochemical pActivity 4.6) -> PIRIMIPHOS-ETHYL
TDP1 (biochemical pActivity 4.6) -> PD233628
TDP1 (biochemical pActivity 4.6) -> PD233631
TDP1 (biochemical pActivity 4.65) -> DF-003
TDP1 (biochemical pActivity 4.65) -> PD228282
TDP1 (biochemical pActivity 4.7) -> IRETOL
TDP1 (biochemical pActivity 4.7); GAA (biochemical pActivity 6.15) -> miglitol
TDP1 (biochemical pActivity 4.7); NPSR1 (biochemical pActivity 6.1); L3MBTL1 (biochemical pActivity 5.0) -> PD227949
TDP1 (biochemical pActivity 4.7); TBXA2R (antagonist) -> LINOTROBAN
TDP1 (biochemical pActivity 4.75) -> PERSEITOL
TDP1 (biochemical pActivity 4.75); KDM4E (biochemical pActivity 4.5); L3MBTL1 (biochemical pActivity 4.5) -> WAY-632378
